Organism: Xenopus tropicalis
Source: Gene Ontology annotations
Aspect: cellular component
Evidence codes: IBA biological aspect of ancestor; IEA electronic annotation; ISS sequence or structural similarity

Genes annotated directly (3):
- lbr (lamin B receptor): located in, IEA | is active in, IBA
- nemp1: located in, ISS; IEA
- tmem120b (transmembrane protein 120B): located in, IEA | is active in, IBA

Genes annotated directly: located in, IEA (11):
- sun2 (Sad1 and UNC84 domain containing 2)
- unc50 (unc-50 homolog)
- plpp6 (phospholipid phosphatase 6)
- sigmar1 (sigma non-opioid intracellular receptor 1)
- lemd3 (LEM domain containing 3)
- rnf13 (ring finger protein 13)
- tmem120a (transmembrane protein 120A)
- sun1 (Sad1 and UNC84 domain containing 1)
- XB5868338 (provisional ortholog of Sad1 and UNC84 domain containing 3)
- nrm (nurim)
- slc75a1 (solute carrier family 75 member 1)

Genes annotated directly: is active in, IBA (6):
- atp1b4 (ATPase, Na+/K+ transporting, beta 4 polypeptide)
- majin (membrane anchored junction protein)
- sirt1 (sirtuin 1)
- terb2 (telomere repeat binding bouquet formation protein 2)
- tm7sf2 (transmembrane 7 superfamily member 2)
- tmem43 (transmembrane protein 43)

GO term: nuclear inner membrane
The inner, i.e. lumen-facing, lipid bilayer of the nuclear envelope.
Identifier: GO:0005637
Synonyms: inner nuclear membrane; nucleus inner membrane
Parent terms: is a organelle inner membrane; is a nuclear membrane
